Organism: Homo sapiens
Source: Enrichr library DSigDB
Set type: genes related to a drug: targets, kinase assay hits, perturbation signatures and literature links
Resource: http://tanlab.ucdenver.edu/DSigDB/DSigDBv1.0/

Genes (39):
- ABHD5 (abhydrolase domain containing 5, lysophosphatidic acid acyltransferase)
- AKR1A1 (aldo-keto reductase family 1 member A1)
- AKR1B1 (aldo-keto reductase family 1 member B)
- AKR7A2 (aldo-keto reductase family 7 member A2)
- ALDH1A1 (aldehyde dehydrogenase 1 family member A1)
- APAF1 (apoptotic peptidase activating factor 1)
- APOBEC3G (apolipoprotein B mRNA editing enzyme catalytic subunit 3G)
- BAZ2B (bromodomain adjacent to zinc finger domain 2B)
- CAT (catalase)
- CBR1 (carbonyl reductase 1)
- CDC25B (cell division cycle 25B)
- CREB1 (cAMP responsive element binding protein 1)
- CXCL8 (C-X-C motif chemokine ligand 8)
- DHRS7 (dehydrogenase/reductase 7)
- DLD (dihydrolipoamide dehydrogenase)
- DUSP1 (dual specificity phosphatase 1)
- EGFR (epidermal growth factor receptor)
- EHMT2 (euchromatic histone lysine methyltransferase 2)
- FOS (Fos proto-oncogene, AP-1 transcription factor subunit)
- GAPDH (glyceraldehyde-3-phosphate dehydrogenase)
- HMOX1 (heme oxygenase 1)
- HPGD (15-hydroxyprostaglandin dehydrogenase)
- HSD17B10 (hydroxysteroid 17-beta dehydrogenase 10)
- KAT2A (lysine acetyltransferase 2A)
- KDM4E (lysine demethylase 4E)
- MAPK1 (mitogen-activated protein kinase 1)
- MAPK3 (mitogen-activated protein kinase 3)
- MAPT (microtubule associated protein tau)
- MCL1 (MCL1 apoptosis regulator, BCL2 family member)
- MPI (mannose phosphate isomerase)
- PLIN5 (perilipin 5)
- PRDX6 (peroxiredoxin 6)
- PTGS2 (prostaglandin-endoperoxide synthase 2)
- PTPN1 (protein tyrosine phosphatase non-receptor type 1)
- RECQL (RecQ like helicase)
- STAT3 (signal transducer and activator of transcription 3)
- TOP2A (DNA topoisomerase II alpha)
- TRPA1 (transient receptor potential cation channel subfamily A member 1)
- UCHL1 (ubiquitin C-terminal hydrolase L1)

Gene set: 1,2-NAPHTHOQUINONE CTD 00001871
